Hoxa13 (homeobox A13) (part 4 of 4)
Mus musculus, UniBind robust binding sites

Method: ChIP-seq peaks with a well-placed motif match, within 1000 bases of a transcription start site; from most of the collection's experiments

Genes with a site, most supported first, continued:
ENSMUSG00000105797 Rpsa-ps10 ENSMUSG00000105035 ENSMUSG00000105698 Miga1 ENSMUSG00000099114 Asb17os Tnni3k Lrriq3 Fpgt Gm26456 Gm42947 Gm24373 ENSMUSG00000094982 Srsf11 Lrrc7 Gm42968 Gm43655 Wls Plag1 Chchd7 Sdr16c6 Bpnt2 Gm11781 4930423M02Rik
Cyp7a1 Gm11794 Asph 4930448K20Rik Gm11835 Cfap418 ENSMUSG00000089185 Rad54b Pdp1 Gm37985 ENSMUSG00000086227 ENSMUSG00000080359 Gm11826 Runx1t1 Gm24068 Slc26a7 Gm11859 Osgin2 ENSMUSG00000084408 ENSMUSG00000092795 Gm11854 ENSMUSG00000083660 ENSMUSG00000089578 Rmdn1 4930480G23Rik
Ttpa Gm11871 Prdm13 Gm11880 Gm24607 Gm11884 ENSMUSG00000083785 Klhl32 Ndufaf4 Gm11905 ENSMUSG00000087316 Gm11918 ENSMUSG00000085522 ENSMUSG00000093947 Gm25705 Gm11933 ENSMUSG00000094344 Btf3-ps8 ENSMUSG00000089414 Spaca1 Akirin2 ENSMUSG00000082367 Cga Platr9 Gm12365
ENSMUSG00000087843 Gm12378 Gm12385 Ndufb6 ENSMUSG00000056412 ENSMUSG00000081309 Dnajb5 Vcp Gm25010 Arhgef39 Tpm2 ENSMUSG00000088947 Glipr2 Clta Gne ENSMUSG00000088532 Gm12503 Pax5 Zbtb5 1700055D18Rik Fbxo10 Gm12408 Invs Plppr1 Acnat2
ENSMUSG00000081975 Or13c10-ps1 Or13c3 Abca1 ENSMUSG00000083735 Slc44a1 Gm12515 Rad23b Ctnnal1 Pakap Svep1 Lpar1 Rpsa-ps11 Gm12529 E130308A19Rik ENSMUSG00000073840 Zfp37 Slc31a2 Bspry Gm11481 Gm11480 Gm25391 Zfp618 Tnc Gm11217
Gm11219 Gm24697 Megf9 Rps18-ps1 Gm11235 Gm25653 ENSMUSG00000081871 Gm24170 Rasef ENSMUSG00000084026 Gm11256 Gm25836 ENSMUSG00000082179 Gm11408 ENSMUSG00000083219 Gm11406 Mpdz Gm5860 Gm11264 Nfib ENSMUSG00000084851 Zdhhc21 Frem1 Gm11248 Gm11185
ENSMUSG00000096801 Ttc39b ENSMUSG00000087592 Gm11413 Gm27046 Gm12419 Sh3gl2 Scarna8 Rps6 ENSMUSG00000082443 Ifna15 Ifna-ps1 Gm12601 Ifna2 Gm13273 Ifna1 Mtap Cdkn2a Zfp352 Gm12643 Mir6402 Elavl2 ENSMUSG00000086042 Larp7-ps ENSMUSG00000073797
Ift74 ENSMUSG00000084624 Gm25004 Gm12695 Gm24203 0610025J13Rik Gm12788 Patj Usp1 Angptl3 Atg4c ENSMUSG00000104479 Gm12685 Gm12686 Foxd3 ENSMUSG00000086096 ENSMUSG00000092763 Gm12785 Leprot Lepr Gm12797 Dynlt5 BB031773 Gm12710 Mier1
Dab1 Plpp3 ENSMUSG00000081189 Gm12730 Glis1 ENSMUSG00000094267 Zyg11a Coa7 Gpx7 Tut4 ENSMUSG00000095361 Gm25827 Txndc12 Osbpl9 Cdkn2c Gm12808 Gm12805 ENSMUSG00000096564 Skint2 Skint5 Gm12829 Cyp4a29-ps1 Cyp4a12a Cyp4a14 Cyp4b1-ps1
Cyp4a32 Nsun4 Lrrc41 Gpbp1l1 Tmem69 Hpdl Kif2c ENSMUSG00000096280 ENSMUSG00000087228 St3gal3 Hyi Or13p4 Gm12856 Slc2a1 Ccdc30 Gm12955 Gm12957 ENSMUSG00000094494 Scmh1 ENSMUSG00000082200 Exo5 Gm23540 Zmpste24 Tmco2 ENSMUSG00000081423
ENSMUSG00000086153 ENSMUSG00000087307 Utp11 Mir7119 Gm12936 Psmb2 Sfpq Zmym6 Zscan20 Tlr12 A3galt2 ENSMUSG00000087575 Zbtb8a Tmem234 Eif3i Kpna6 Gm12967 Serinc2 Gm22660 A930031H19Rik Gm12962 ENSMUSG00000102602 ENSMUSG00000098577 ENSMUSG00000080597 ENSMUSG00000080615
Rcc1 Gm17300 Med18 Gm22767 Fam76a ENSMUSG00000087911 Arid1a Gm25270 Hmgn2 Pdik1l Aunip Maco1 Runx3 ENSMUSG00000086884 ENSMUSG00000087270 Id3 Hnrnpr Luzp1 Ephb2 ENSMUSG00000101493 Ldlrad2 Pla2g2d Gm13029 Rcc2 Kazn
Pdpn Gm13046 ENSMUSG00000028590 Gm13126 ENSMUSG00000096864 Zfp268 Gm21411 Zfp985 Gm13054 Gm23303 Exosc10 Gm13209 Srm Gm15969 Gm24381 Gm13091 A430005L14Rik Tprg1l Gm10563 Gm22573 Aurkaip1 Ube2j2 ENSMUSG00000104891 Pex1 Rbm48
ENSMUSG00000104950 Tmbim7 Fzd1 Gm43113 Gm43111 Cdk14 Gm23838 Tex47 Steap4 ENSMUSG00000105068 Gm15730 Gm23993 Dbf4 Slc25a40 Gm15733 Gm31831 Gm42909 Gm43130 Gm42676 Gm4751 Gm43523 Pclo ENSMUSG00000105300 Speer4cos Gm42453
Gm43490 Gm42855 ENSMUSG00000091273 ENSMUSG00000106240 Phtf2 Tmem60 ENSMUSG00000083006 Slc26a5 ENSMUSG00000073152 Gm16113 Reln Gm15421 ENSMUSG00000105156 Gm24512 ENSMUSG00000096832 ENSMUSG00000105987 Gm6745 Gm55902 Kcnh2 Prkag2 Gm22656 Gm42844 Gm43096 Gm5551 9530036O11Rik
Lmbr1 Dpysl5 Emilin1 Slc5a6 Gtf3c2 Gm42798 Gm43059 Gm43660 Gm15615 Gm43812 ENSMUSG00000107277 Gm15614 ENSMUSG00000081618 Slbp Gm25918 Rnf4 Gm42560 Rgs12 Bloc1s4 Gm43701 Gm42506 ENSMUSG00000088707 Gm20052 Nsg1 Tmem128
Gm22779 Clnk Gm42528 Nkx3-2 Bod1l Gm43020 Cc2d2a Bst1 Gm43505 Qdpr Med28 ENSMUSG00000104342 Gm43092 ENSMUSG00000105616 Slit2 ENSMUSG00000092309 Gm20700 ENSMUSG00000103544 Gm42766 Gm43046 ENSMUSG00000093490 Gm43670 Adgra3 Gm42460 ENSMUSG00000104635
Gm42613 Gm43178 Dhx15 C130083M11Rik Gm43685 8030423F21Rik Pi4k2b Zcchc4 5033403H07Rik Gm40304 Gm15820 Gm25513 Gm43780 Gm43315 Gm43706 Gm42635 Gm42482 Gm17977 Gm42479 Gm42478 Gm42639 Gm37720 Gm42976 Gm22536 Gm6632
ENSMUSG00000105038 Gm43393 Gm43390 Gm8182 Gm43382 Gm42430 ENSMUSG00000093780 C030018K13Rik ENSMUSG00000093029 Klf3 Tmem156 ENSMUSG00000087748 Gm43311 Ube2k Gm42729 Pds5a ENSMUSG00000106768 Gm43343 Uchl1 Uchl1os Gm43282 Slc30a9 ENSMUSG00000094435 Gm23605 Gm43230
Yipf7 ENSMUSG00000094803 Gm42569 ENSMUSG00000106136 Gm42668 Gm42572 Fryl Spata18 Dancr Gm43416 Rasl11b Gm15981 Gm15985 ENSMUSG00000106900 Pdgfra Gm28865 ENSMUSG00000088783 ENSMUSG00000106756 Clock Cep135 Aasdh ENSMUSG00000087541 Hopx Adgrl3 Rpl7-ps7
Gm43531 Tmprss11f Tmprss11e Ugt2b1 Ugt2b36 Gm5717 ENSMUSG00000105240 Ugt2b37 ENSMUSG00000105897 Gm42796 ENSMUSG00000106303 Ugt2a1 Sult1b1 Gm43368 Gm42845 Csn1s2a Csn1s2b Odam ENSMUSG00000007457 Gm28434 Smr2 Smr2l Rufy3 Slc4a4 ENSMUSG00000043618
Cox18 Gm2602 Gm43090 Gm19610 ENSMUSG00000094938 Parm1 ENSMUSG00000106917 Uso1 2010109A12Rik Ccni Pramel57 Gm42714 Anxa3 Gm43145 Gm8048 Gm43767 Mir703 ENSMUSG00000089809 ENSMUSG00000090006 ENSMUSG00000084445 Vamp9 5430416N02Rik ENSMUSG00000098711 ENSMUSG00000098793 Gm42690
Gm26286 Gm36793 ENSMUSG00000106586 Gm42522 1700016H13Rik Aff1 Hsd17b11 Scpppq1 ENSMUSG00000105615 Ibsp Gm43856 Abcg3 Zfp326 ENSMUSG00000098703 Olfr719-ps Hfm1 Tgfbr3 Glmn Rpap2 Mtf2 Gm8488 ENSMUSG00000094409 ENSMUSG00000049477 Gm15446 Zfp932
ENSMUSG00000097863 Zfp605 Golga3 Pole Pxmp2 Gm32996 Gm42778 Gm43119 Miat ENSMUSG00000099010 Tpst2 Gm42161 Cmklr1 Sart3 Iscu Acacb Myo1h Ankrd13a 4930515G01Rik Gm57857 Oasl1 Gm13822 Pop5 ENSMUSG00000094377 ENSMUSG00000081282
ENSMUSG00000086849 ENSMUSG00000090728 Ccdc60 Gm13838 ENSMUSG00000086945 ENSMUSG00000086047 Taok3 Gm43785 Gm43788 Gm43051 1700021F13Rik Drc10 Gm42917 Naa25 Tmem116 Gm43359 Gm43360 Gm22965 P2rx4 Gm43413 Setd1b AI480526 Gm42651 Gm43797 Hip1r
Sbno1 ENSMUSG00000099144 Kmt5a Snrnp35 Atp6v0a2 Gm42838 Gm42633 Bri3bp ENSMUSG00000105189 ENSMUSG00000094875 Gm24839 Gm42979 ENSMUSG00000086916 Sumf2 Ndufa12-ps Sbds Tyw1 Gm42897 Gm29681 Gm42589 ENSMUSG00000104987 Gm42442 ENSMUSG00000106570 Gm42440 Gm42438
Gm43019 Auts2 Gm42626 ENSMUSG00000088123 Gm42625 Gtf2ird2 ENSMUSG00000072573 Gm50473 Tbl2 Bcl7b Ywhag Lrwd1 Alkbh4 Mir721 Cux1 ENSMUSG00000087244 Vgf Ufsp1 Mir8116 Smok3c ENSMUSG00000081142 Zfp68 Gm42815 Pdgfa Mafk
Gm16122 Gm43195 Mad1l1 Sdk1 Gm43556 ENSMUSG00000084934 ENSMUSG00000085540 Mmd2 ENSMUSG00000104978 Fscn1 ENSMUSG00000104836 Gm7291 Aimp2 ENSMUSG00000079109 Dmrt1i ENSMUSG00000106547 Gm43625 Gpr12 Gm43461 Gm43553 ENSMUSG00000106733 ENSMUSG00000084513 Gm50627 8430423G03Rik Gm15409
ENSMUSG00000108207 Gm42788 Mm2pr Gm43332 2310047D07Rik ENSMUSG00000107317 Wdr95 Gm15997 ENSMUSG00000106674 ENSMUSG00000080002 Gm21048 Rxfp2 Brca2 Gm43690 N4bp2l1 N4bp2l2 Gm24630 Gm26013 Stard13 ENSMUSG00000097321 Rfc3 Mir653 Gm44380 Gm37883 Gm43921
Pon1 Gm44250 Asns 1700012J15Rik Mios ENSMUSG00000088118 Gm8744 Gm44472 Tmem106b Gm2796 Gm43991 ENSMUSG00000098570 Asz1 ENSMUSG00000095722 Lsm8 ENSMUSG00000106874 Gm26373 Gm42584 Ing3 Gm43630 ENSMUSG00000107303 ENSMUSG00000096721 Slc13a1 Iqub Wasl
Spam1 Hyal5 Gm42801 ENSMUSG00000043340 Zfp800 Gm37321 Ccdc136 Kcp ENSMUSG00000097137 Strip2 ENSMUSG00000065662 Zc3hc1 Cpa2 Cep41 Mir335 Klf14 2210408F21Rik Gm42895 Chchd3 Slc35b4 ENSMUSG00000087613 Akr1b1 Cald1 Stmp1 Gm2189
Ptn Creb3l2 Gm7492 Gm15697 Parp12 4930599N23Rik Mkrn1 Gm10244 Ndufb2 Gm16272 ENSMUSG00000091313 Braf Gm26638 Gm4744 Try10 Prss1 Gm38018 Sval2 ENSMUSG00000107543 Or2r11 Gm4877 Or10ac1 Or2f1 Or2q1 Or2a55-ps1
ENSMUSG00000108193 Gm21827 Gm44253 Gm44211 ENSMUSG00000107414 Gm43881 Gm35931 Gm43883 Gm6352 Ezh2 Gm44282 Gm25283 Rny3 Zfp786 Zfp783 Zfp746 Gm22122 AI854703 ENSMUSG00000107758 Igf2bp3 Gm43980 Mir6371 Gm44109 Hnrnpa2b1 ENSMUSG00000108145
Skap2 Gm44077 Gm15050 ENSMUSG00000085696 Hoxa5 Mir196b Hoxa10 ENSMUSG00000098969 ENSMUSG00000099248 Hottip ENSMUSG00000099173 ENSMUSG00000099229 ENSMUSG00000098538 Gm44445 Gm15573 Gm8143 ENSMUSG00000108060 Gars1 Mindy4 ENSMUSG00000104746 ENSMUSG00000106152 Lsm5 Vmn1r5 Vmn1r9 Vmn1r16
Ppm1k ENSMUSG00000092903 ENSMUSG00000107627 Vmn1r24 Vmn1r-ps17 ENSMUSG00000093731 Gm45061 ENSMUSG00000096371 Gm43905 n-R5s162 Gm43894 Gm43895 Gm18540 Nasp-ps1 Gm44075 Smarcad1 Hpgds ENSMUSG00000107968 ENSMUSG00000088832 Gm44404 Gm31520 Mad2l1 Vmn1r33 Vmn1r35 Vmn1r37
Vmn1r-ps24 Gm8574 Gm44208 Igkv14-126-1 Gm25910 Igkv11-125 Igkv2-109 ENSMUSG00000106403 Igkv15-101 ENSMUSG00000106309 Gm43710 Igkv4-86 Igkv13-80-1 Igkv4-78 Igkv4-61 Gm42958 Igkv7-33 Igkv6-32 Igkv6-25 Igkc Gm43906 Gm44186 ENSMUSG00000108496 Immt Gm44771
Polr1a Ptcd3 St3gal5 Atoh8 Rnf181 Vamp8 Mat2a ENSMUSG00000107880 ENSMUSG00000106544 Gm44126 Gm44286 Gm21045 ENSMUSG00000107498 Gm44228 Gm44241 Gm15864 2310069B03Rik Wbp1 Gm44287 Mthfd2 Vax2 Vax2os ENSMUSG00000098848 ENSMUSG00000108525 Dysf
Gm7507 ENSMUSG00000072950 Gm44285 Alms1 Nat8f2 ENSMUSG00000106784 Dusp11 4930553P18Rik Gm44090 C87436 Gm44292 Gm44214 Gm44091 Nfu1 Gm44415 Gm44414 Gkn3 Aplf E230015B07Rik Gm5879 Gp9 Gm45140 Gm5577 Kbtbd12 Tpra1
Vmn1r40 Vmn1r42 Nr2c2 ENSMUSG00000045095 Slc25a26 Lrig1 ENSMUSG00000088595 ENSMUSG00000093999 AY512915 Suclg2 Nup50l Gm44065 Gm26175 Tmf1 ENSMUSG00000083086 Gm23234 Ppp4r2 ENSMUSG00000108074 ENSMUSG00000107806 Mir6373 Gm44441 ENSMUSG00000108172 ENSMUSG00000094357 Gm15631 ENSMUSG00000098494
Gm44279 ENSMUSG00000098674 Gm4605 Gm20386 ENSMUSG00000088572 ENSMUSG00000100219 Lmcd1 Srgap3 Gm44081 ENSMUSG00000094189 ENSMUSG00000108215 Camk1 Jagn1 Gm43928 Gm43912 Tatdn2 Timp4 Tmcc1 Zfand4 Gm44103 Or6d12 Gm18485 Gm43930 Gm6227 Gm43863
ENSMUSG00000093079 Cecr2 Pex26 Gm44148 Iqsec3 Gm44173 Mug4-ps M6pr ENSMUSG00000107506 Gm16557 Apobec1 Foxj2 Gm26826 Vmn2r27 Gm43971 Grcc10 Rnu7 Lrrc23 Cdca3 Usp5 Cops7a Chd4 Gm44487 ENSMUSG00000030337 Gm24175
Gm44259 ENSMUSG00000101162 Gm10415 Rad51ap1 Ferry3 Cracr2a Tspan9 ENSMUSG00000056771 Tulp3 Gm26770 Itfg2 Gm44067 Clec2g Gm44120 Gm7309 Klri2 Gm16242 Klra7 Gm44118 Gm44133 ENSMUSG00000061969 Ybx3 Tas2r105 Gm4736 ENSMUSG00000094823
Tas2r102 Tas2r117 Tas2r110 Tas2r146-ps1 Gm44239 Gm44247 Etv6 Gm17088 Lrp6 Gpr19 2810454H06Rik Lockd Gprc5d Gucy2c Wbp11 Eps8 Pik3c2g Gm44159 Gm11077 Gm43925 Gm43927 ENSMUSG00000088865 Slco1a4 Gm20400 ENSMUSG00000087302
ENSMUSG00000086731 Bcat1 Etfrf1 Dnai7 Rassf8 Bhlhe41 ENSMUSG00000085414 Tm7sf3 ENSMUSG00000107814 Gm15766 Gm17216 Gm15763 ENSMUSG00000108148 Gm15779 Gm15781 ENSMUSG00000083351 Gm29708 Gm20553 Tfpt Prpf31 Gm24537 Kmt5c Ube2s Zfp628 Nat14
Fiz1 Zfp580 Gm18757 Vmn1r58 Nlrp4c Gm45148 Zscan5b Gm45069 Zfp583 Or6z3 Or6z7 Or6z6 Vmn1r67 Vmn1r70 Vmn1r-ps51 ENSMUSG00000093826 Gm5130 Vmn1r-ps56 Vmn1r76 Vmn1r-ps59 Vmn1r80 Vmn1r-ps64 2900092C05Rik Vmn2r55 Zscan18
1810019N24Rik Gm4270 Bsph2 Vmn1r90 Ccdc9 Gm44589 Dact3 9330104G04Rik Ccdc8 ENSMUSG00000108374 Six5 Fbxo46 Qpctl Snrpd2 Polr1g Exoc3l2 Clptm1 Gm45114 Gm16184 ENSMUSG00000070150 Vmn1r179 Zfp111 Zfp93 Tescl Zfp428
Irgq Gm53033 Gm44972 ENSMUSG00000108503 Gm29763 Gm44964 Nlrp9a Gm55117 Snrpa Actmap Akt2 Zfp850 Plekhg2 Zfp36 Gm44710 Gmfg Sycn Hnrnpl Gm16282 2200002D01Rik Mir1964 Zfp27 Mir7668 Zfp383 Zfp260
Zfp146 Gm5113 1700020L13Rik Wdr62 E130208F15Rik Cox6b1 Usf2 ENSMUSG00000097750 Scgb1b3 Gm12773 Gm12781 Chst8 Pepd Gm35611 Cep89 Faap24 ENSMUSG00000100068 ENSMUSG00000108507 Zfp536 Uri1 ENSMUSG00000094848 Gm28453 Gm44573 Gm33989 ENSMUSG00000100912
ENSMUSG00000102085 Gm44992 4933402C06Rik Zfp788 Vmn2r-ps54 ENSMUSG00000092281 Gm2308 Zfp141 Zfp975 Zfp936 Etfb Etfbl Ceacam18 Gm44814 Klk1b11 Klk1b18-ps Klk1b21 Gm45127 Klk1b16 Gm44757 Syt3 Akt1s1 Tbc1d17 Mir707 Med25
Saa2 Gtf2h1 Hps5 ENSMUSG00000087298 Tsg101 LOC102637012 Mrgpra4 ENSMUSG00000108950 Dbx1 Slc17a6 Gm29296 Gm44895 Gm44897 Herc2 Gm23911 Gm44936 Gm44830 ENSMUSG00000094476 ENSMUSG00000077191 Gm38393 Snrpn Snurf Gm44644 Gm44643 Mir344d-1
ENSMUSG00000096076 ENSMUSG00000092997 ENSMUSG00000096189 A230057D06Rik ENSMUSG00000094304 ENSMUSG00000045813 Vmn2r-ps61 Trpm1 Gm44794 Gm44754 Lins1 ENSMUSG00000086628 Gm44886 ENSMUSG00000065165 Gm44535 ENSMUSG00000108821 Gm29683 Nr2f2 ENSMUSG00000109028 ENSMUSG00000109021 ENSMUSG00000066697 Gm44688 Gm45715 Gm7693 Gm5335
Rgma A730056A06Rik Chd2 Gm26176 Gm45005 St8sia2 Mir7-2 Hapln3 Kif7 ENSMUSG00000108506 Ap3s2 ENSMUSG00000097699 Zfp710 Crtc3 Zfp592 Gm44967 Rpl7a-ps9 Whamm ENSMUSG00000089111 Sh3gl3 Gm45089 Gm44916 ENSMUSG00000109541 Gm39043 ENSMUSG00000109163
Gm44531 Gm49493 Gm45174 ENSMUSG00000068629 Vmn2r-ps67 Vmn2r68 Gm20415 Vmn2r69 Vmn2r71 Vmn2r72 Vmn2r-ps76 Vmn2r-ps83 Or14c46 Or13g1 Or14a259 Or6aa1 Gm17919 Or14c41 Or14a256 Gm44927 ENSMUSG00000030623 Eed E230029C05Rik Gm45222 Gm45162
Gm45178 Gm45179 ENSMUSG00000099001 ENSMUSG00000088216 Gm44679 Gm44680 Dlg2 4930567K12Rik ENSMUSG00000109574 Pcf11 Ddias Prcp Gm15501 Gm45039 ENSMUSG00000096033 Gm44602 ENSMUSG00000084636 Tenm4 Mir6394 Gm15414 Nars2 Gm24412 Lrrc32 Wnt11 Gm19182
Rnf169 Ppme1 C2cd3 Fam168a Gm47324 Inppl1 Lrrc51 Gm8523 Numa1 Rnf121 Art5 Gm45399 Or55b3 Or52p2 Or51e2 Or51f23b Gm45689 Or51h5 Or51a7 Gm15116 Or52e2 Or52e51-ps1 Or52ae7 Or51af1 Or51ah3
Or51ac3 ENSMUSG00000096906 Or52z1 Or51i2 Or51a42 Trim12c Or52n20 Or56b2 Or52n1 Gm45556 Or52n2c Or52n5 Or52e18 Or52e15 Or52e7 Or56a4 ENSMUSG00000073908 Smpd1 Gvin5 Or2ag16 Or13n4 Or2ag19 Or10a2 Or2d36 Or5p52
Or5p55 Or5p6 Or5p57 Or5p4 Or5p59 Or5p60 Or5p66 Or5p1 Or5p67 Or5p69 ENSMUSG00000108998 Gm19127 Or5p78 Or5p81 Or5e1 Gm45232 ENSMUSG00000109406 Or10a3 ENSMUSG00000094199 Lmo1 Gm44864 Ascl3 Zfp143 ENSMUSG00000073867 Swap70
Gm55889 Gm23345 Tead1 ENSMUSG00000085945 Plekha7 4732496C06Rik ENSMUSG00000084492 Itpripl2 Tmc5 Gm26967 Pdilt Ppp1ccb ENSMUSG00000109404 Mosmo ENSMUSG00000097343 ENSMUSG00000053358 Gm27991 Gm45137 ENSMUSG00000108697 Dctn5 Palb2 Plk1 ENSMUSG00000086942 Gm23614 ENSMUSG00000088299
Gm29759 Gm25759 3100003L05Rik ENSMUSG00000045928 Xpo6 Rabep2 Gm44854 ENSMUSG00000074184 Zfp689 B130055M24Rik Gm45110 Zfp629 Gm44760 Gm39090 Zfp668 Bckdk Kat8 Inpp5f Gm43580 Wdr11 ENSMUSG00000108504 Plekha1 ENSMUSG00000086108 Cdcp3 Cuzd1
Gm44984 Hmx3 Nkx1-2 Lhpp Eef1akmt2 Gm15718 Gm45339 Gm45240 Gm45440 ENSMUSG00000110396 Gm6249 Bnip3 Caly Or13a19 Or13a28 Syce1 Ifitm1 Sigirr Syt8 Gm7290 Tssc4 Gm38095 Ano1 Fgf3 Vmn2r-ps88
Insr Pnpla6 Trappc5 Gm45231 Cd209e Ccl25 Gm45117 Gm44959 ENSMUSG00000095600 Gm44960 Slc10a2 Gpi-ps Gm24288 ENSMUSG00000092092 ENSMUSG00000098667 Gm25169 Arglu1 Mir7654 Gm44542 Gm44518 Lig4 Irs2 Ing1 Gm45420 Arhgef7
Gm33175 Spaca7 ENSMUSG00000097421 ENSMUSG00000088641 Adprhl1 Semp2l2a Gm24698 ENSMUSG00000104767 Erich1 ENSMUSG00000074461 Dlgap2 ENSMUSG00000084945 ENSMUSG00000110286 Gm35392 Gm45676 Gm25763 Angpt2 Defb37 Defb39 Defb3 Defb7 Gm35998 Gm45796 Atp7b Alg11
Smim19 Slc20a2 Dkk4 Gm15346 Gm24735 Tcim Ido2 Gm45528 Adam3 ENSMUSG00000110148 Kcnu1 1700047A11Rik Gm45647 Zfp703 ENSMUSG00000109603 Brf2 Chrnb3 Rnf122 Gm8168 Wrn Ubxn8 Rbpms Saraf ENSMUSG00000110015 Dusp4
Gm45626 5430403N17Rik Gm45690 Gm45654 ENSMUSG00000081517 Sgcz Gm6213 Fgf20 Micu3 Mir7666 Cnot7 Adam24 Mtus1 Fgl1 Pcm1 Frg1 2810404M03Rik ENSMUSG00000077755 Triml2 Adam26a Gm6011 ENSMUSG00000110036 Gm19855 Gm37972 AY512931
Tlr3 Gm45542 ENSMUSG00000084954 Gm45457 Sorbs2os Pdlim3 Ccdc110 Ankrd37 Helt ENSMUSG00000086190 ENSMUSG00000098402 E030037K01Rik ENSMUSG00000100706 Gm45697 ENSMUSG00000109897 ENSMUSG00000106349 Gm25813 Gm22841 ENSMUSG00000098878 Asb5 Spata4 ENSMUSG00000089708 Gm45262 Gm18320 Gm7351
Hpgd Sap30 ENSMUSG00000109899 Galnt7 Galntl6 Gm45634 Gm5740 Gm45651 ENSMUSG00000109797 Gm45485 Palld 4930512H18Rik Spock3 Gm45461 Gm24236 Gm45517 Gm18645 Gm45513 Tll1 Mir710 Tmem192 Gm45242 Gm10663 Gm45445 ENSMUSG00000092842
ENSMUSG00000109620 ENSMUSG00000086156 Tma16 Nat1 Gm22018 Zfp930 Zfp781a Gm10033 Zfp868 Zfp963 Pbx4 Borcs8 Rfxank Homer3 Comp Ell Slc5a5 Rpl18a Aprt-ps ENSMUSG00000084610 Gm45704 Gm9644 Gapdhrt2 Gm38270 Gm22544
Gm5353 Nr3c2 ENSMUSG00000110410 ENSMUSG00000097882 Gm45286 Gm23981 Slc10a7 Rbmxl1 Gm8079 Anapc10 Abce1 Gm45432 ENSMUSG00000098688 Hhip ENSMUSG00000109738 Gypa Gm45872 Tbc1d9 ENSMUSG00000074228 Scoc Tecr Pkn1 1700067K01Rik Dcaf15 Gm26887
Zswim4 G430095P16Rik Nfix Prdx2 Rnaseh2a Thsd8 Junb Mylk3 Gm45594 4921524J17Rik 1700051O22Rik Neto2 Mir8109 ENSMUSG00000109754 ENSMUSG00000098439 ENSMUSG00000074178 Gm18602 Gm10637 Chd9 Gm45665 Gm45427 ENSMUSG00000110216 Gm45335 Gm21817 Crnde
Capns2 Slc6a2 Gm45766 Nup93 Herpud1 Gm15890 Arl2bp Adgrg1 Drc7 Katnb1 Kifc3 Gm31518 Gins3 Mir7073 4930513N10Rik Got2 ENSMUSG00000110623 Gm7192 Gm15679 Gm39234 Gm45663 Cklf Terb1 Rrad Gm52949
Phaf1 Kctd19 Lrrc36 Tppp3 Zdhhc1 Gm45752 ENSMUSG00000060019 Has3 ENSMUSG00000110508 ENSMUSG00000092821 Ist1 Zfp821 Atxn1l Rfwd3 Mir1957b Wdr59 Znrf1 Zfp1 ENSMUSG00000089000 Cntnap4 Gm26994 Gm25766 ENSMUSG00000089723 Maf Cdyl2
ENSMUSG00000110459 Cdh13 Gse1 Mir7687 1700016A09Rik Irf8 Foxc2 Map1lc3b ENSMUSG00000065915 Ccsap Nup133 Gm45890 Trim67 Coa6 ENSMUSG00000110498 Nrp1 Mir1903 Gm45746 Itgb1 ENSMUSG00000110425 Alkbh8 Gm24918 ENSMUSG00000080511 Gm9662 Ddi1
Dcun1d5 Mmp13 Gm47616 AV064505 ENSMUSG00000074516 Cntn5 Gm18160 Gm47037 ENSMUSG00000089477 Gm47318 Cwc15 Kdm4d Gm47214 Cep295 Smco4 Naalad2 Or7g18 Or7g20 ENSMUSG00000110671 Or7g27 Or7g28 Gm23048 Or7g32 Or7e170 Or7e171
Or7e173 ENSMUSG00000106571 ENSMUSG00000088243 Gm25425 Or7e177 Or7e178 Zfp266 Dnmt1 Keap1 Atg4d Kri1 Ilf3 Bbs9 Gm16164 Gm3011 Gm47663 Gm47674 Gm48255 Gm18377 E130101E03Rik Gm19113 ENSMUSG00000110901 Gm15606 Gm47677 Gm47714
Gm47716 Gm47717 Gm31013 Adamts15 Gm8162 Tmem45b ENSMUSG00000110840 Arhgap32 Gm22060 Gm47784 Gm47858 Dcps ENSMUSG00000066771 ENSMUSG00000111059 Pate10 Gm36974 Gm3428 Stt3a Gm26787 Gm27219 ENSMUSG00000077401 Tmem218 Gm18329 Nrgn Tbrg1
Or8b38 Or8b101 Or8c15 Or8c18 Gm23271 Or8b46 Gm47458 Or8g51 Or8b53 ENSMUSG00000111708 Or8d1b Or10d1c Or8g17 Or8g24 Or8g26 Gm47100 Or8g18 ENSMUSG00000111762 Or8g29 Or8ab1-ps1 Or8g34 Or8g35 ENSMUSG00000111573 Or8g54 Gm47219
Or8g2b Or6x1 Gm35177 ENSMUSG00000111504 Gm25401 Mirlet7a-2 ENSMUSG00000086360 Sc5d Tbcel ENSMUSG00000076355 Pou2f3 Rpl26-ps6 ENSMUSG00000111283 Gm30373 Rnf26 Gm26737 Gm49380 Cbl Nlrx1 ENSMUSG00000060467 Rps25 Trappc4 Bcl9l Gm47230 Cd3e
Tmprss13 Gm31816 Gm47198 Nxpe1-ps Rexo2 ENSMUSG00000080401 Ttc12 Ncam1 Bco2 Il18 Tex12 Dlat Gm22304 Elmod1 Chrna5 Isl2 Gm17226 Hmg20a Peak1 Man2c1 Man2c1os Neil1 Rpp25 Stra6 Nptn
Gm47271 Tmem202 Gm17853 Gm5122 4933433G08Rik Gm34424 Calml4 Smad6 Uchl4 Rab11a Pif1 Pclaf Trip4 Ciao2a Gm23428 ENSMUSG00000074232 BC050972 Gm47047 ENSMUSG00000088587 Ice2 Gm4978 Bnip2 Gm28731 Gtf2a2 Gm24615
Rnf111 ENSMUSG00000088284 Gm47268 Aqp9 Gm32511 ENSMUSG00000104432 Gm17828 ENSMUSG00000097211 Nedd4 Gm37955 Ccpg1 Pierce2 Gm38215 ENSMUSG00000084426 ENSMUSG00000095631 Gm28182 Gm2981 ENSMUSG00000111348 Bmp5 Gm34005 Gm38083 Gfral Gm47800 C920006O11Rik Cd109
ENSMUSG00000111363 ENSMUSG00000111207 Col12a1 ENSMUSG00000092581 ENSMUSG00000111827 Gm19228 Gm23748 Phip Gm29054 LOC118567674 Rps27a-ps2 Gm28477 Gm39388 Gm11114 Me1 Gm37484 Cyb5r4 Gm9540 Tbx18 Gm28229 Gm20537 Snhg5 Gm26461 Gm10634 Mthfsl
Mthfs Gm29608 4930524O08Rik Ctsh ENSMUSG00000104263 Gm28703 Gm37457 Gm37477 Plscr1l1 Plod2 Gm24200 Gm5370 ENSMUSG00000111019 Gm47168 Gm37805 Gm16127 1700065D16Rik Gm24004 ENSMUSG00000097777 ENSMUSG00000101615 ENSMUSG00000101209 ENSMUSG00000101376 ENSMUSG00000084911 Copb2 ENSMUSG00000051074
Gm33700 Mras Armc8 Dbr1 Cldn18 Nck1 Pccb Msl2 Gm37953 Gm24338 Gm17950 ENSMUSG00000099491 4932413F04Rik Cpne4 Pik3r4 Dusp7 Rassf1 Rbm5 Rbm6 Gm38134 Rhoa Tcta Qars1 Wdr6 Ip6k2
Slc26a6 Shisa5 Plxnb1 Gm7628 Fbxw21 Gm42493 Nme6 ENSMUSG00000070282 Gm4644 Dhx30 Mir6236 Elp6 Pth1r Cripto Lrrc2 Gm42523 4930545L08Rik Arpp21 ENSMUSG00000111235 Gm47875 ENSMUSG00000111532 Gm47950 Fbxl2 Trim71 Dync1li1
ENSMUSG00000095467 Tgfbr2 Gm4668 Gm48038 D730003K21Rik Gm20397 Zcwpw2 Gm45897 Acvr2b Scn11a Cx3cr1 ENSMUSG00000111028 ENSMUSG00000110730 Gm39460 Gm17157 ENSMUSG00000110751 Gm26797 Gm47135 ENSMUSG00000088086 Gm35549 Zfp445 Zkscan7 Zfp105 Gm47146 Gm47173
Lztfl1 Gm47179 Ppp2r3d Gm21836 Ccnb3 Rpgr Gm14634 Gpr34 ENSMUSG00000081994 Gm14883 Gm14884 Gm5124 Slc6a14 Gm14523 Gm14549 Rpl39 ENSMUSG00000085611 Gm29242 Gm6480 Firre Mbnl3 Mir450-1 Mir450b Mir450-2 Mir542
Mir503hg Gm14585 AW822252 Rbmx Mir504 Gm26487 ENSMUSG00000046993 ENSMUSG00000082092 Gm14657 Gm14669 Mir883a ENSMUSG00000086185 Fmr1nb n-R5s7 Gm14705 Eola1 Gm14723 Pnma6e Hcfc1 Emd Rpl10 Pls3 Gm7155 Gm14709 ENSMUSG00000088446
Mageb16 Gm14733 Actr3-ps Gm22686 ENSMUSG00000082913 Gm14771 Gm14765 Tab3 ENSMUSG00000106312 ENSMUSG00000081877 Gm14792 Ppp4r3c-ps Ppp4r3c1 Gm23454 AU015836 Zfx Fam90a1b Apoo Gm14827 Gm14831 Vsig4 Hsf3 Yipf6 ENSMUSG00000083936 P2ry4
Gm21986 Ogt Gm9095 Cited1 Gm14858 ENSMUSG00000083680 Gm9126 ENSMUSG00000084397 Nap1l2 Tsix ENSMUSG00000085791 Gm14824 Cox7b Pgk1 Gm14857 ENSMUSG00000080380 Lpar4 Gpr174 Tbx22 Wmp 2810403D21Rik Pou3f4 Gm6418 Gm14937 Gm23985
Gm24624 Gm5863 Gm14931 ENSMUSG00000087716 ENSMUSG00000081739 Gm14975 Gm14983 Gm25170 3632454L22Rik Mir7646 ENSMUSG00000083223 5730412P04Rik Gm14990 ENSMUSG00000080874 Pwwp3b Rnf128 Gm15013 Tsc22d3 ENSMUSG00000084683 ENSMUSG00000083646 Col4a5 Gm15297 Sertm2 ENSMUSG00000082085 Gm15062
Mir1912 ENSMUSG00000084713 Gm16400 Tro Wnk3 Gm26441 ENSMUSG00000084637 Kdm5c Kantr Cldn34a Gm7158 ENSMUSG00000081364 ENSMUSG00000085711 ENSMUSG00000093301 ENSMUSG00000081222 Eif1ax Ppef1 Rs1 ENSMUSG00000082007 Gm15214 Ap1s2 ENSMUSG00000084920 Tlr8 Gm15240 Mid1
Gm15726 Gm20834
